BMPR1A (bone morphogenetic protein receptor type 1A)
Homo sapiens, KEA3, mentha library

Content: binding partners from mentha

Interacting proteins (80):
ACVR1, ADGRG5, ALDOB, AOPEP, ARRDC3, BAMBI, BMP2, BMP4, BMP6, BMP7, BMPR1A, BMPR1B, BMPR2, CAV1, CD83, CDK8, CLDND1, CTSV, FANCC, FBP1, FBP2, FKBP1A, FKBP1B, FSHR, FST,
FSTL1, GALNT12, GDF5, GDF6, GINM1, HAVCR2, HEPACAM2, HRAS, HSP90AA1, HSP90AB1, IFNGR1, IGFBP3, IGSF1, IL17RB, IL1R1, IL4R, KAT6B, LITAF, LRRIQ1, MANSC1, MAP2K1, MAS1, MRAP2, MSANTD3, NEDD4,
NEDD4L, OTUB1, PDCD1, PDGFRB, PEG10, PTGER3, RASA1, RUNX2, SEC61B, SF3B4, SFRP2, SFRP4, SLC20A1, SMAD1, SMAD6, SMAD7, SMURF1, SNX11, TGFB1, TGFBR2, TLR2, TMEM52B, TNFRSF10A, TPCN2, TSC22D1,
TSPAN17, USP15, XPA, ZMYND11, ZNF189
